Organism: Macaca mulatta
Source: Gene Ontology annotations
Aspect: biological process
Evidence codes: IEA electronic annotation

Genes annotated directly: involved in, IEA (4):
- PCSK5 (proprotein convertase subtilisin/kexin type 5)
- SNRPA1 (small nuclear ribonucleoprotein polypeptide A')
- PCSK6 (proprotein convertase subtilisin/kexin type 6)
- APOC1 (apolipoprotein C1)

Further genes annotated to more specific terms (25):
ABCA5 ABCG1 APOA1 APOA2 APOA4 APOB APOE APOH APOM CETP LCAT LIPC LIPG LOC717517 LPL MPO PLA2G2A PLA2G3 PLA2G7 PLTP PNLIP PNLIPRP1 PNLIPRP2 PNLIPRP3 SCARB1

GO term: plasma lipoprotein particle remodeling
The acquisition, loss or modification of a protein or lipid within a plasma lipoprotein particle, including the hydrolysis of triglyceride by hepatic lipase, with the subsequent loss of free fatty acid, and the esterification of cholesterol by phosphatidylcholine-sterol O-acyltransferase (lecithin cholesterol acyltransferase; LCAT).
Identifier: GO:0034369
Synonyms: plasma lipoprotein particle remodelling
Parent terms: is a protein-lipid complex remodeling; is a plasma lipoprotein particle organization; part of regulation of plasma lipoprotein particle levels
Child terms with annotated genes: triglyceride-rich lipoprotein particle remodeling (8); low-density lipoprotein particle remodeling (11); high-density lipoprotein particle remodeling (19); plasma lipoprotein particle oxidation (1)
